# abnormal cortical plate morphology

Organism: Mus musculus
Source: Mouse Genome Informatics, Mammalian Phenotype annotations of single-gene genotypes

any structural anomaly of the outer neural tube region in which post-mitotic neuroblasts migrate along radial glia to form the adult cortical layers

Genes whose perturbation gives this phenotype (21):
- Manf (mesencephalic astrocyte-derived neurotrophic factor): Manf<tm1a(KOMP)Wtsi>/Manf<tm1a(KOMP)Wtsi> PMID:29082311
- Lep (leptin): Lep<ob>/Lep<ob> PMID:16282354
- Lhx2 (LIM homeobox protein 2): Lhx2<tm1Dra>/Lhx2<tm1Dra> PMID:9247336
- Trp53bp2 (transformation related protein 53 binding protein 2): Trp53bp2<tm1Xlu>/Trp53bp2<tm1Xlu> PMID:20619750
- Tuba1a (tubulin, alpha 1A): Tuba1a<em1Rstot>/Tuba1a<em1Rstot> PMID:31386652; Tuba1a<em2Rstot>/Tuba1a<em2Rstot> PMID:31386652
- Fkrp (fukutin related protein): Fkrp<tm1Scbr>/? PMID:26306834
- Kat6b (K(lysine) acetyltransferase 6B): Kat6b<Gt(pKC199)1Pgr>/Kat6b<Gt(pKC199)1Pgr> PMID:21804188
- Tubb2b (tubulin, beta 2B class IIB): Tubb2b<brdp>/Tubb2b<brdp> PMID:23727838
- Elp2 (elongator acetyltransferase complex subunit 2): Elp2<em2Bjw>/Elp2<em2Bjw> PMID:33976153
- Lamc1 (laminin, gamma 1): Lamc1<tm1Umr>/Lamc1<tm1Umr> PMID:16873583
- Fbxo45 (F-box protein 45): Fbxo45<tm1Kei>/Fbxo45<tm1Kei> PMID:19398581
- Eml1 (echinoderm microtubule associated protein like 1): Eml1<tm1.2Ics>/Eml1<tm1.2Ics> PMID:31173351; Eml1<tm1.2Ics>/Eml1<+> PMID:31173351
- Arhgap11a (Rho GTPase activating protein 11A): Arhgap11a<em2(ARHGAP11B)Wbh>/Arhgap11a<+> PMID:33938018
- Pax6 (paired box 6): Pax6<tm2.1(Pax6_i5a,Pax2)Xzh>/Pax6<tm2.1(Pax6_i5a,Pax2)Xzh> PMID:23515312
- Lmnb2 (lamin B2): Lmnb2<tm1Ccof>/Lmnb2<tm1Ccof> PMID:20145110
- Arx (aristaless related homeobox): Arx<tm1Kki>/Y PMID:12379852
- Tmem94 (transmembrane protein 94): Tmem94<em1Mcvm>/Tmem94<em1Mcvm> PMID:30526868
- Il6st (interleukin 6 signal transducer): Il6st<tm1Kish>/Il6st<tm1Kish> PMID:12097503
- Usp22 (ubiquitin specific peptidase 22): Usp22<tm1a(KOMP)Wtsi>/Usp22<tm1a(KOMP)Wtsi> PMID:26431380
- Cdk5 (cyclin dependent kinase 5): Cdk5<tm1Kul>/Cdk5<tm1Kul> PMID:11517264
- Nfix (nuclear factor I/X): Nfix<tm1.1Rmg>/Nfix<+> PMID:30503862

Further genes annotated to more specific terms (13):
Ranbp1 Mapk8ip3 Top2b Itga6 Bloc1s2 Chmp1a Mcph1 Pcnt Cdk5r1 Thoc2 Psen1 Xrcc2 Kif20b

Identifier: MP:0008439
Synonyms: abnormal CP morphology; abnormal immature cerebral cortex morphology
Parent terms: is a abnormal telencephalon development
Child terms with annotated genes: thin cortical plate (13); disorganized cortical plate (3)
